Disease: ACQUIRED IMMUNODEFICIENCY SYNDROME, PROGRESSION TO
Species: Homo sapiens
Database: DisGeNET, all sources
UMLS: C1836232
Class: Finding

Score 0.1 to 0.3 (147):
AIF1, ALK, ARG1, RHOH, C2, DDR1, CAV3, CBS, CDSN, CREBBP, ATF6B, CYP3A4, CYP21A2, DCK, FGF1, GNL1, GRM5, GRM8, HLA-A, HLA-B, HLA-DOB, LTB, MICB, NOTCH4, OXTR,
PBX1, PCNT, PIK3C2A, POU2F1, POU5F1, PPP1CB, RPS6KA2, RYR3, SKIC2, ST14, TAP2, TCF19, TIAM1, TNF, TNXB, VAV2, ZNF90, MKRN3, TRIM26, PRRC2A, DDX39B, ABHD16A, NELFE, LST1, AKR7A2,
CADPS, STX11, CCRL2, MAGI1, CYP7B1, CREB5, TRIM10, MBNL2, TSBP1, HCP5, TRIM31, FRMPD1, NCBP2, CUX2, LARS2, KIAA1549L, ABTB2, NBEA, CNTN6, TRAV30, RGCC, TMEM230, C6orf15, BICRA, KCNIP1,
POLR1H, SNHG32, NTM, DNAJC27, REEP2, CCHCR1, SDK2, FANCL, CDCA7L, RNF130, PRDM10, C6orf47, GPSM3, FKBPL, COLEC11, SUGCT, RNF39, POLR1HASP, TSSK3, LRMDA, C4orf17, FBN3, MCM8, IGSF21, MOB1B,
SMIM12, SLC26A7, MUCL3, TRPM6, CCBE1, TMC4, PSORS1C1, PLD5, ZBTB7C, DNAJC18, SPDYA, HCG27, AKNAD1, SLC9A9, HCG22, LINC00298, LINC00299, SLC35F4, SH3RF3, SFTA2, LINC00937, DRC11L, MUC21, LINC00243, HCG18,
HCG17, SLC2A1-DT, CLEC18B, ZNF704, NBPF13P, SNORA38, FAM229A, PSORS1C3, USP8P1, MICA, MUC22, ATP6V1G2-DDX39B, SPRY4-AS1, LINC01150, LINC00836, TSBP1-AS1, DISC1FP1, NTM-AS1, LINC02748, LINC02251, LINC02571, LINC02477
